Organism: Sus scrofa
Source: Gene Ontology annotations
Aspect: biological process
Evidence codes: IEA electronic annotation

Genes annotated directly (1):
- HEY2 (hes related family bHLH transcription factor with YRPW motif 2): involved in, IEA

GO term: umbilical cord morphogenesis
The process in which the anatomical structures of the umbilical cord are generated and organized. The umbilical cord is an organ or embryonic origin consisting of the 2 umbilical arteries and the one umbilical vein. The umbilical cord connects the cardiovascular system of the fetus to the mother via the placenta.
Identifier: GO:0036304
Parent terms: is a anatomical structure morphogenesis; part of umbilical cord development
